Organism: Homo sapiens
Source: SynGO expert annotations, shown on human orthologs

Genes annotated directly (1):
- NETO1 (neuropilin and tolloid like 1): (Intact tissue, Cultured neurons, Genetic transformation, Confocal, Whole-cell patch clamp) PMID 28680963

Synaptic term: anterograde axonal transport of neurotransmitter receptor complex
Identifier: GO:0140231
Parent terms: under anterograde axonal transport
